Set: SES1
Species: Saccharomyces cerevisiae
Database: YeastEnrichr library PPI Hubs BioGRID 2018
Set type: interaction partners of the named gene

Genes (51):
- IKS1 (protein kinase IKS1)
- MCK1 (serine/threonine/tyrosine protein kinase MCK1)
- HRK1 (putative serine/threonine protein kinase HRK1)
- AIR2 (TRAMP complex RNA-binding subunit)
- DHH1 (DExD/H-box ATP-dependent RNA helicase DHH1)
- CDC3 (septin CDC3)
- COY1 (CCAAT displacement transcription factor COY1)
- HSL1 (protein kinase HSL1)
- RVB1 (RuvB family ATP-dependent DNA helicase pontin)
- KIN4 (putative serine/threonine protein kinase KIN4)
- SAN1 (ubiquitin-protein ligase SAN1)
- YCK1 (serine/threonine protein kinase YCK1)
- RAD53 (serine/threonine/tyrosine protein kinase RAD53)
- TIF4631 (translation initiation factor eIF4G)
- YBL036C (pyridoxal phosphate homeostasis protein)
- KCC4 (serine/threonine protein kinase)
- BFR1 (Bfr1p)
- FRK1 (protein kinase FRK1)
- TPK3 (cAMP-dependent protein kinase catalytic subunit TPK3)
- HOG1 (mitogen-activated protein kinase HOG1)
- IRE1 (bifunctional endoribonuclease/protein kinase IRE1)
- HRP1 (Hrp1p)
- PHO4 (phosphate-sensing transcription factor PHO4)
- UBP3 (mRNA-binding ubiquitin-specific protease UBP3)
- SSK22 (mitogen-activated protein kinase kinase kinase SSK22)
- PEX21 (Pex21p)
- RVB2 (RuvB family ATP-dependent DNA helicase reptin)
- SEN15 (Sen15p)
- HRR25 (serine/threonine protein kinase HRR25)
- SBP1 (Sbp1p)
- STE20 (mitogen-activated protein kinase kinase kinase kinase STE20)
- DRE2 (electron carrier DRE2)
- PUF3 (mRNA-binding protein PUF3)
- RPT5 (proteasome regulatory particle base subunit RPT5)
- RRI2 (Rri2p)
- MMS22 (Mms22p)
- RPN11 (proteasome regulatory particle lid subunit RPN11)
- GIS2 (mRNA-binding translational activator GIS2)
- VTS1 (Vts1p)
- OTU1 (ubiquitin-specific protease OTU1)
- RPN10 (proteasome regulatory particle base subunit RPN10)
- RVS167 (amphiphysin)
- SIR3 (chromatin-silencing protein SIR3)
- SSB2 (Hsp70 family ATPase SSB2)
- UBC
- SAM50 (SAM complex subunit SAM50)
- DUF1 (Duf1p)
- RPN1 (proteasome regulatory particle base subunit RPN1)
- NAB2 (mRNA-binding protein NAB2)
- PRR1 (serine/threonine protein kinase PRR1)
- NNK1 (protein kinase NNK1)
